microRNA set: Phospholipid metabolism
Species: Homo sapiens
Database: miEAA, miRPathDB Reactome mature

microRNAs (14):
- hsa-let-7e-3p
- hsa-miR-124-5p
- hsa-miR-125b-5p
- hsa-miR-126-3p
- hsa-miR-15b-5p
- hsa-miR-19a-3p
- hsa-miR-21-5p
- hsa-miR-26a-5p
- hsa-miR-451a
- hsa-miR-4707-3p
- hsa-miR-503-5p
- hsa-miR-646
- hsa-miR-6850-3p
- hsa-miR-7113-3p
